Organism: Drosophila melanogaster
Source: Gene Ontology annotations
Aspect: biological process
Evidence codes: IBA biological aspect of ancestor; IEA electronic annotation

Genes annotated directly (4):
- Hex-t1 (Hexokinase testis 1): involved in, IEA
- Hex-C (Hexokinase C): involved in, IEA; IBA
- Hex-t2 (Hexokinase testis 2): involved in, IEA
- Hex-A (Hexokinase A): involved in, IEA; IBA

Further genes annotated to more specific terms (7):
Pepck2 Ilp2 Smox put Pepck1 daw meep

GO term: intracellular glucose homeostasis
A homeostatic process involved in the maintenance of a steady state level of glucose within a cell.
Identifier: GO:0001678
Synonyms: cell glucose homeostasis; cellular glucose homeostasis
Parent terms: is a glucose homeostasis; is a intracellular chemical homeostasis
Child terms with annotated genes: cellular response to glucose stimulus (7)
